Gene set: WNT in Epithelial to Mesenchymal Transition in Cancer
Species: Homo sapiens
Database: Enrichr library Elsevier Pathway Collection
Set type: genes taking part in a curated pathway
Resource: http://www.transgene.ru/disease-pathways/

Genes (43):
VIM, KRT8, TJP1, ZEB2, FOXC2, CRB3, KRT18, DVL2, LRP6, CSNK1A1, TWIST1, LRP5, CDH2, MMP15, MMP2, CLDN1, APC, ACTA2, MMP9, CDH1, TCF4, SNAI2, AXIN1, PATJ, GSK3B,
OCLN, DVL1, TNC, FN1, ZEB1, CLDN7, KRT19, DVL3, SERPINE1, AXL, CTNNB1, GSC, CSNK2A1, FOXC1, SNAI1, PALS1, LEF1, S100A4
